# positive regulation of defense response to bacterium

Organism: Macaca mulatta
Source: Gene Ontology annotations
Aspect: biological process
Evidence codes: IEA electronic annotation

Any process that activates or increases the frequency, rate or extent of defense response to bacterium.

Genes annotated directly: involved in, IEA (7):
GRN, CYBA, HAVCR2, EMILIN1, DUOX1, EMILIN2, NLRP10

Further genes annotated to more specific terms (2):
KLK3, PGC

Identifier: GO:1900426
Synonyms: activation of defence response to bacteria; activation of defence response to bacterium; activation of defense response to bacteria; positive regulation of defence response to bacteria; positive regulation of defence response to bacterium; positive regulation of defense response to bacteria
Parent terms: is a positive regulation of response to biotic stimulus; is a positive regulation of defense response; is a positive regulation of response to external stimulus; is a regulation of defense response to bacterium
Regulates: positively regulates defense response to bacterium
Child terms with annotated genes: positive regulation of antibacterial peptide production (2)
